# epidermis morphogenesis (GO:0048730)

Organism: Homo sapiens
Source: miEAA, GO Annotations indirect mature

microRNAs (53):
hsa-miR-1-3p, hsa-miR-1178-3p, hsa-miR-122-5p, hsa-miR-1231, hsa-miR-125b-5p, hsa-miR-1285-3p, hsa-miR-130a-3p, hsa-miR-143-5p, hsa-miR-186-5p, hsa-miR-19a-3p, hsa-miR-19b-1-5p, hsa-miR-19b-3p, hsa-miR-203b-3p, hsa-miR-27a-5p, hsa-miR-2909, hsa-miR-3120-5p, hsa-miR-3135b, hsa-miR-3187-5p, hsa-miR-335-5p, hsa-miR-361-3p, hsa-miR-3652, hsa-miR-378a-3p, hsa-miR-378g, hsa-miR-3911, hsa-miR-3934-3p,
hsa-miR-4264, hsa-miR-4430, hsa-miR-4455, hsa-miR-4466, hsa-miR-4486, hsa-miR-4494, hsa-miR-4499, hsa-miR-4513, hsa-miR-4539, hsa-miR-4690-3p, hsa-miR-4704-3p, hsa-miR-4724-5p, hsa-miR-4725-5p, hsa-miR-4750-3p, hsa-miR-500b-3p, hsa-miR-504-3p, hsa-miR-5189-5p, hsa-miR-5685, hsa-miR-5698, hsa-miR-6081, hsa-miR-612, hsa-miR-6499-3p, hsa-miR-675-5p, hsa-miR-6752-5p, hsa-miR-6855-3p,
hsa-miR-6860, hsa-miR-6879-3p, hsa-miR-7847-3p
